# ZNF837 (zinc finger protein 837)

Organism: Homo sapiens
Source: ChEA3 tissue library, all tissues
Content: genes co-expressed with the factor in samples of this tissue

Co-expressed genes (300):
IPO7P1, NKX2-3, C1QTNF4, KDM8, SLC26A10P, ENPP7P2, TRIM47, C16orf86, XPA, RBM42, DOHH, DEAF1, YWHAEP5, RP5-1174J21.1, DUS3L, INKA1, CXXC1, SIGLEC22P, RP11-488L18.6, NAGS, AP5Z1, EIPR1, RALY, STUB1, PARD3B,
IFRD2, COMMD5, ACP2, WDR18, HOXA7, RNF126, TBC1D3E, SLC25A1, PIN1, ZXDA, MBD3, RP11-290L7.3, DPH1, RP11-488L18.3, SLC25A6, SART1, DCAF15, TRADD, SRSF9, SLX1A, PIAS4, ZCCHC18, RP11-299J3.6, YBX1P4, RP11-475I24.1,
WRAP53, CLN6, LMAN2, OXLD1, UBE2I, REM2, MRPL12, ITGAD, DDX54, NAP1L4, GTPBP3, RP11-157G21.2, F8A1, PGP, AC006449.1, AC006449.2, SCAMP3, KMT5C, HMG20B, R3HCC1, AC005943.2, FPGS, ST3GAL4, TALDO1, EEFSEC,
SIX5, CCDC74A, SMARCD2, MEAK7, GRWD1, TRAPPC5, SCRN2, SNRPB, ATP6AP1, STYXL1, HMGN2P3, LRPAP1, RBM14, DPF2, RAB11FIP3, MLST8, DDX27, MAF1, GPAA1, CFL1, RP11-1415C14.3, CPT2, NAT9, PPDPF, ACOT2,
GPR141, EPS15L1, PRPF6, EGFL7, RP5-1147A1.1, RPS2P32, ZNF205, FBXL15, SPG21, NENF, P3H4, ZNF775, HSF1, DNPH1, POLR3GL, POLD2, ADISSP, SPNS1, AC007881.4, NELFB, RNF216P1, NMUR2, MBOAT7, GPSM1, SLA2,
PDLIM2, SAMD10, BBLN, KLHDC3, AUP1, RPL12P25, BEX4, RP11-927P21.7, MIIP, RAVER1, EBNA1BP2, MACROH2A1, THAP7, MBD1, CLPTM1, IMP3, PPP1R35, MIF, TMEM109, PRAF2, RPUSD1, RPS18, CHTF18, RITA1, NME4,
SPINK2, SUMO3, WWP2, PMVK, HMGN2, UBALD1, NUBP2, ASMTL, GADD45GIP1, HYI, METTL26, RPL8, IDO2, TOMM40, BRAT1, XKR8, ZDHHC16, IRF2BP1, MZT2B, ZNF444, FANCG, NR2C2AP, TMEM250, MUS81, CTC-360J11.4,
THAP4, KLHL22, POLR2E, TIGD7, SDK1, FTOP1, RNF41, FHIP2B, AURKAIP1, RPS2, H3P6, RP11-339B21.8, FLYWCH2, APEH, SNX17, GATAD2A, TMEM205, COMTD1, RP11-12A20.12, SMARCB1, KRT42P, CAPN9, RP4-607J2.1, ACAD9, GPS1,
CYC1, DVL2, FBXW5, POLD1, RP11-474L23.3, SF3B4, CRHBP, LRRC20, RPSAP7, PCNPP3, SLC25A10, EIF3G, UROS, ACSS1, SF3A2, WT1, TRIP6, INTS14, ATG4B, CCDC22, CLK3, NAA80, SCRIB, CRYGD, ATAD3A,
BSG, RPL23AP14, COL26A1, RP1-39G22.4, INTS5, LAGE3, RNPS1, RP11-49K24.5, ZNF768, MRPS12, RARRES2P2, PRMT1, SNRPA, NUDT18, TMEM165, TYSND1, OVCA2, HNRNPM, MED16, PFN1, CARD19, PCIF1, SLC33A2, NAPRT, ZNF213,
PIGV, SCAND1, MRPL46, MTX1, ANAPC2, RP11-403B2.10, MOGS, ULK3, CTBP1, SYMPK, CD74, VAC14, EFNA3, TCF3, ERF, TRIM28, GALK1, SLC2A4RG, SLC39A3, AFF1, RP11-90H3.1, TTLL12, RP11-673C5.1, NME2P1, PPP4C,
ARHGEF18, TMED3, CDT1, SRM, PRELID1, TMEM129, ZNF764, ABHD16B, MRPS34, DCXR, EMD, SCYL1, DHX34, CAT, WDR46, SIGMAR1, ZFTRAF1, GRHPR, MINPP1, HINT2, BCKDHA, DPP7, LRP3, COASY, RAB5C
